Organism: Homo sapiens
Source: ChEA3 tissue library, lung
Content: genes co-expressed with the factor in samples of this tissue

Co-expressed genes (300):
AHSA2P, LUC7L3, HNRNPH1, LENG8, DENND11, MZF1, SRSF11, OGT, HERC2P2, RBM26, TIA1, PAN2, DDX17, TARBP1, STAG3L5P, CCNT2, SRRM2, PAXBP1, PUM2, CCNL2, SREK1, SFSWAP, SETD5, ENGASE, RBM25,
GOLGA8B, SNRNP70, PILRB, OGA, CPSF7, PCMTD2, ZDHHC17, C2CD5, SLC25A27, CLK2, NR2C2, DYNC1LI2, RBM33, UBP1, HECTD4, PKD1P1, ACIN1, CELF1, WDR27, MLLT6, DMTF1, HNRNPU, SF3B1, PHF10, MTUS1,
GIGYF1, SUGP2, GOLGA8A, KHNYN, HP1BP3, FNBP4, SPIN3, CD46, ARGLU1, WASH5P, HNRNPA3, TAS2R20, ZBTB40, PRP4K, FBXO11, ASXL1, CCDC14, ZNF664, MYO15B, NUMA1, HNRNPDL, SRSF1, CDK5RAP3, ZNF514, TAS2R3,
DDX39B, MAN2C1, PHKA2, GPCPD1, NFAT5, SPTBN1, CICP14, ZNF740, GABRE, RAB11FIP1P1, ZC3H11A, NBEA, PNN, GABBR1, TXLNGY, FAM156A, SLC25A36, VMP1, CTD-2146O16.1, SMAD4, GPR135, PRPF3, RP11-367O10.1, ATG2B, RPL6P7,
ZBED5, CRAMP1, ZRANB2, CASD1, VPS13A, RBM17P2, KANSL1, PPP4R3A, ZNF248, MYSM1, ZNF658B, PIK3C2B, ZMYM2, POGZ, ZNF207, OR13K1P, ABCC2, AC004022.8, YTHDC2, FAN1, FAR1, ZXDC, TUBGCP6, FUS, KAT2A,
SS18L1, ZNF507, NDUFB4P2, BTAF1, TAF1C, NSUN5P1, PAFAH1B1, MED13L, ZNF862, ADAMTS10, SF1, DIDO1, MSL1, PDE8A, NPEPPS, CNTNAP3B, CHD3, MPRIP, DYRK1A, CDK13, NRBP2, ANKHD1, RP11-470B22.1, OR13H1, PDE7A,
AC073109.2, HERC2, NUFIP2, NKTR, SGSM2, MLLT10, AGAP6, SMG1, MYO18A, DCAF8, AGFG1, WDR6, MYEF2, MAPK8IP3, SHTN1, PDE8B, YTHDC1, GTF2I, PCED1A, TARDBP, ZNF75D, STAG3, SP1, REV1, ARHGEF2,
CNTNAP3P2, TAS2R50, VPS54, RALGAPB, RBM6, AKR1C2, FAM76B, RBM17P3, RBM12B, NBPF22P, TMEM94, PIP4K2B, CYTH2, FMNL2, ZNF189, PRPF39, AFDN, CIRBP, CNTNAP3, MCM3AP, ARHGAP12, WDR11, DAPK1, PLXNB1, RAVER2,
ZNF84, RCOR3, PLCG1, RNF213, RP4-816N1.8, SLC23A2, ARHGEF28, CDY5P, CDY9P, ZNF692, TRA2B, SLC25A29, POGLUT2P1, POGK, RP5-862P8.2, AKR1C1, RP11-958N24.1, RP11-219A15.1, GSE1, AP000769.1, GPRASP1, OBSCN, TAS2R19, MSANTD2, SP3,
DNHD1, PABPC1L, KMT2D, RP5-1049G16.4, RPRD1B, BIRC6, LRP6, ZNF783, OR1AA1P, MLPH, USP34, PSMD10P1, TAS2R6P, DMXL2, KDM5D, TBC1D8, PTPRM, MBTD1, SMG1P5, RP11-274J7.3, NAB1, RBAK, YJEFN3, MATCAP1, USP40,
CEP95, BLTP2, KMT2B, SCAND3P1, ILF3, FBXW2, CDKN1B, NPIPA1, MTERF2, ACACA, RP11-357E16.1, CPEB2, SLCO1C1, SUN1, KIFC2, ZZEF1, LDHAL6B, CPT1B, ARHGEF7, NF1, PCGF3, CHKB-CPT1B, ANAPC4, MAMDC4, PRRC2B,
ZNF337, PCDHA8, SRSF5, OSBPL9, KMT5B, DDX42, TSSK4, MPP3, EHBP1, NCOA3, SF3A3P1, UHRF2, SLCO1B3, AC003989.4, FOXJ3, FAM193B, JMJD7-PLA2G4B, MON2, SENP6, ZKSCAN8, AXIN2, VEGFA, SH2B1, SLC35E2B, AKAP17A

Transcription factor: CREBZF (CREB/ATF bZIP transcription factor)
